# MP:0010607 common atrioventricular valve

Organism: Mus musculus
Source: Enrichr library MGI Mammalian Phenotype 2017
Set type: genes associated with a phenotype

Genes (11):
Dnah5 Dnah11 Pkd1 Gpc3 Nr1d2 Gata4 Ccn1 Cited2 Gja5 Arid2 Zfpm2
